Organism: Homo sapiens
Source: Enrichr library lncHUB lncRNA Co-Expression
Set type: genes whose expression correlates most with the named gene across public RNA-seq samples
Resource: https://amp.pharm.mssm.edu/lnchub/

Genes (100):
- ADPRS (ADP-ribosylserine hydrolase)
- AGBL5 (AGBL carboxypeptidase 5)
- AIRIM (AFG2 interacting ribosome maturation factor)
- ALG3 (ALG3 alpha-1,3- mannosyltransferase)
- ASF1B (anti-silencing function 1B histone chaperone)
- AURKA (aurora kinase A)
- BABAM1 (BRISC and BRCA1 A complex member 1)
- BRD4 (bromodomain containing 4)
- BRME1 (break repair meiotic recombinase recruitment factor 1)
- BUB1 (BUB1 mitotic checkpoint serine/threonine kinase)
- C19orf53 (chromosome 19 open reading frame 53)
- C1orf122 (chromosome 1 open reading frame 122)
- C5orf34 (chromosome 5 open reading frame 34)
- CARM1 (coactivator associated arginine methyltransferase 1)
- CCNB2 (cyclin B2)
- CDC20 (cell division cycle 20)
- CDC25C (cell division cycle 25C)
- CDCA3 (cell division cycle associated 3)
- CDCA8 (cell division cycle associated 8)
- CDK16 (cyclin dependent kinase 16)
- CDKN2A (cyclin dependent kinase inhibitor 2A)
- CDKN3 (cyclin dependent kinase inhibitor 3)
- CENPA (centromere protein A)
- CENPL (centromere protein L)
- CEP55 (centrosomal protein 55)
- CHERP (calcium homeostasis endoplasmic reticulum protein)
- CHRAC1 (chromatin accessibility complex subunit 1)
- CKS1B (CDC28 protein kinase regulatory subunit 1B)
- CKS2 (CDC28 protein kinase regulatory subunit 2)
- DCAF15 (DDB1 and CUL4 associated factor 15)
- DDA1 (DET1 and DDB1 associated 1)
- DDX39A (DExD-box helicase 39A)
- DEPDC1 (DEP domain containing 1)
- DPH2 (diphthamide biosynthesis 2)
- EBNA1BP2 (EBNA1 binding protein 2)
- ENTREP3 (endosomal transmembrane epsin interactor 3)
- F8A2 (coagulation factor VIII associated 2)
- FAAP24 (FA core complex associated protein 24)
- FCHO1 (FCH and mu domain containing endocytic adaptor 1)
- FOXM1 (forkhead box M1)
- GET3 (guided entry of tail-anchored proteins factor 3, ATPase)
- GIPC1 (GIPC PDZ domain containing family member 1)
- GPR156 (G protein-coupled receptor 156)
- HMMR (hyaluronan mediated motility receptor)
- KIF20A (kinesin family member 20A)
- KIF2C (kinesin family member 2C)
- KXD1 (KxDL motif containing 1)
- LIPT2 (lipoyl(octanoyl) transferase 2)
- LSM10 (LSM10, U7 small nuclear RNA associated)
- LSM2 (LSM2 homolog, U6 small nuclear RNA and mRNA degradation associated)
- MAP1S (microtubule associated protein 1S)
- MED26 (mediator complex subunit 26)
- MED30 (mediator complex subunit 30)
- MELK (maternal embryonic leucine zipper kinase)
- MRPL3 (mitochondrial ribosomal protein L3)
- MRPL4 (mitochondrial ribosomal protein L4)
- MRPS15 (mitochondrial ribosomal protein S15)
- MYCBP (MYC binding protein)
- NACC1 (nucleus accumbens associated 1)
- NIF3L1 (NGG1 interacting factor 3 like 1)
- NR2F6 (nuclear receptor subfamily 2 group F member 6)
- OST4 (oligosaccharyltransferase complex subunit 4, non-catalytic)
- PARS2 (prolyl-tRNA synthetase 2, mitochondrial)
- PLK1 (polo like kinase 1)
- PPIH (peptidylprolyl isomerase H)
- PRELID1 (PRELI domain containing 1)
- PRICKLE3 (prickle planar cell polarity protein 3)
- PRR7 (proline rich 7, synaptic)
- PRRX2 (paired related homeobox 2)
- PSMB2 (proteasome 20S subunit beta 2)
- RAB8A (RAB8A, member RAS oncogene family)
- RAD23A (RAD23 nucleotide excision repair protein A)
- RAVER1 (ribonucleoprotein, PTB binding 1)
- RHEB (Ras homolog, mTORC1 binding)
- RNASEH2A (ribonuclease H2 subunit A)
- RNF26 (ring finger protein 26)
- RPL39L (ribosomal protein L39 like)
- RPP38 (ribonuclease P/MRP subunit p38)
- RPS10 (ribosomal protein S10)
- SAMD1 (sterile alpha motif domain containing 1)
- SGO1 (shugoshin 1)
- SNRPG (small nuclear ribonucleoprotein polypeptide G)
- SPC25 (SPC25 component of NDC80 kinetochore complex)
- STIL (STIL centriolar assembly protein)
- STK40 (serine/threonine kinase 40)
- TECR (trans-2,3-enoyl-CoA reductase)
- TIMMDC1 (translocase of inner mitochondrial membrane domain containing 1)
- TPM4 (tropomyosin 4)
- TPX2 (TPX2 microtubule nucleation factor)
- TRAPPC3 (trafficking protein particle complex subunit 3)
- TUBA1C (tubulin alpha 1c)
- UBE2C (ubiquitin conjugating enzyme E2 C)
- UBE2T (ubiquitin conjugating enzyme E2 T)
- VDAC2 (voltage dependent anion channel 2)
- WIZ (WIZ zinc finger)
- YBX1 (Y-box binding protein 1)
- YRDC (yrdC N6-threonylcarbamoyltransferase domain containing)
- ZFP64 (ZFP64 zinc finger protein)
- ZNF771 (zinc finger protein 771)
- ZSWIM4 (zinc finger SWIM-type containing 4)

Set: LINC01842
